# MutSalpha complex

Organism: Homo sapiens
Source: Enrichr library Jensen COMPARTMENTS
Set type: proteins located in a subcellular compartment
Resource: http://compartments.jensenlab.org/

Genes (44):
ALKBH1, APRT, ARID1A, ATM, CDA, CHEK1, CHEK2, CLSPN, DCLRE1A, DHFR, EPCAM, EXO1, FANCM, GH2, HPRT1, HRAS, HUS1, KRAS, MGMT, MLH1, MLH3, MSH2, MSH3, MSH6, MUTYH,
NOTO, NUDT1, OGG1, PMS1, PMS2, POLH, RAD17, RAD23B, RAD52, RAD9A, RECQL, RING1, RTEL1, SIL1, SLX4, TOPBP1, TP53, TTK, UNG
